Organism: Macaca mulatta
Source: Gene Ontology annotations
Aspect: biological process
Evidence codes: IEA electronic annotation

Genes annotated directly: involved in, IEA (7):
NLRP1, CAPN3, CASP8, CASP12, CAPN1, TMPRSS6, CAPN7

GO term: self proteolysis
The hydrolysis of proteins into smaller polypeptides and/or amino acids by cleavage of their own peptide bonds.
Identifier: GO:0097264
Synonyms: self-proteolysis
Parent terms: is a proteolysis
Child terms with annotated genes: calcium-dependent self proteolysis (1)
